Relations of Homo sapiens GPR141 in curated interaction databases, through Pathway Commons

GPR141 interacts with ACTBL2 (IntAct/BioGRID) [PMID 28514442]; AHNAK (IntAct/BioGRID) [PMID 28514442]; ATG3 (BioGRID) [PMID 33961781]; ATP5F1B (IntAct/BioGRID) [PMID 28514442]; C19orf25 (BioGRID) [PMID 33961781]; C3 (BioGRID) [PMID 33961781]; CAV2 (BioGRID) [PMID 33961781]; CCNY (IntAct/BioGRID) [PMID 28514442, 33961781]; CTSD (IntAct) [PMID 32814053]; DMWD (IntAct) [PMID 32814053]; ENDOD1 (BioGRID) [PMID 33961781]; FGG (BioGRID) [PMID 33961781]; GRN (IntAct) [PMID 32814053]; HSPB1 (IntAct) [PMID 32814053]; HTT (IntAct) [PMID 32814053]; KIF1B (IntAct) [PMID 32814053]; MT-CO1 (IntAct/BioGRID) [PMID 28514442]; NRAS (IntAct/BioGRID) [PMID 28514442]; PAG1 (IntAct/BioGRID) [PMID 28514442]; PPP2R5A (BioGRID) [PMID 33961781]; PRKN (IntAct) [PMID 32814053]; RNF11 (IntAct) [PMID 32814053]; SPRED1 (IntAct) [PMID 32814053]; STX4 (IntAct/BioGRID) [PMID 28514442, 33961781]; STXBP3 (IntAct/BioGRID) [PMID 28514442, 33961781].
GPR141 interacts with TSPAN3 (IntAct/BioGRID) [PMID 28514442, 33961781]; TSPAN6 (IntAct/BioGRID) [PMID 28514442, 33961781]; TTR (IntAct) [PMID 32814053]; TTYH3 (IntAct/BioGRID) [PMID 28514442, 33961781]; WFS1 (IntAct) [PMID 32814053]; YIF1B (BioGRID) [PMID 33961781]; YIPF3 (BioGRID) [PMID 33961781].